Oral Ulcer
Rattus norvegicus, Rat Genome Database disease ontology annotations

A loss of mucous substance of the mouth showing local excavation of the surface, resulting from the sloughing of inflammatory necrotic tissue. It is the result of a variety of causes, e.g., denture irritation, aphthous stomatitis (STOMATITIS, APHTHOUS); NOMA; necrotizing gingivitis (GINGIVITIS, NECROTIZING ULCERATIVE); TOOTHBRUSHING; and various irritants. (From Jablonski, Dictionary of Dentistry, 1992, p842)

Identifier: DOID:9005005
Synonyms: Mouth Ulcer; Mouth Ulcers; Oral Ulcers
Parent terms: is a mouth disease; is a Ulcer; is a aphthous stomatitis
Evidence codes: IEP expression pattern; ISO sequence orthology

Genes annotated directly (7):
- Edn1 (endothelin 1): ISO from CTD PMID:16391412
- Hspd1 (heat shock protein family D (Hsp60) member 1): ISO PMID:20580281
- Vps13b (vacuolar protein sorting 13 homolog B): ISO from ClinVar
- Stat4 (signal transducer and activator of transcription 4): ISO PMID:21719445
- Lep (leptin): ISO from CTD PMID:16391412
- Ikbkg (inhibitor of nuclear factor kappa B kinase regulatory subunit gamma): ISO from ClinVar PMID:25741868
- Tbx21 (T-box transcription factor 21): treatment, IEP PMID:37890261
